Organism: Drosophila melanogaster
Source: FlyBase gene groups

Members (17):
- IntS11 (Integrator 11)
- IntS12 (Integrator 12)
- omd (oocyte maintenance defects)
- IntS9 (Integrator 9)
- IntS10 (Integrator 10)
- flw (flapwing)
- CG5274 (uncharacterized protein)
- IntS6 (Integrator 6)
- defl (deflated)
- Pp2A-29B (Protein phosphatase 2A at 29B)
- IntS1 (Integrator 1)
- asun (asunder)
- IntS4 (Integrator 4)
- IntS3 (Integrator 3)
- IntS2 (Integrator 2)
- IntS8 (Integrator 8)
- IntS14 (Integrator 14)

Gene group: Integrator-pp2a complex (INTAC)
Identifier: FBgg0002031
